TSC22D2 (TSC22 domain family member 2)
Homo sapiens, ChIP-Atlas target genes

Method: ChIP-seq peaks within 1 kb of the transcription start site, averaged over public experiments; at most 1,000 genes are listed

Genes ranked by mean peak score (1000):
NPAS4, XKR7, IQSEC3, HTR5A, GLRA1, L1CAM, MTRNR2L2, CELSR3, RAB37, EPHA10, MTRNR2L8, WDR74, CPLX2, SCRT1, LHFPL5, SNAP25, CHGB, BARHL1, SST, MAPK8IP2, SIRT4, UNC80, PTPRN, OGDHL, HES3,
VGF, GRM1, HPCA, CYB5R4, ARFGEF2, NPPB, NTSR2, SLC12A5, SRRM3, SCGN, STMN3, CCDC92B, MMP24, SCRT2, HEXIM1, SLC39A3, KCNH6, RANBP3, DNAJC6, GDAP1L1, HS3ST2, KCNK12, ANK1, CHRNB2, GRIA2,
PGBD5, VWC2L, CHGA, MARCHF4, SEZ6, CRH, SVOP, NRSN1, GRM2, ASPHD1, STX16, GPR158, CHRM4, PDE1C, GJA10, SEZ6L2, TMEM181, CPNE9, PIK3R3, TPH2, KLF11, TMEM179, NCOA3, PDE4C, HRH3,
CDIP1, SCAMP5, GTF3C3, KDM3A, GPR6, RNF130, STAT3, AKAIN1, OPRM1, S100A8, IRF9, KCNH4, HDAC2, RTEL1, NPDC1, CLVS1, GPR78, SLC7A6OS, PRMT7, BICDL1, AP3B2, E2F6, H4C12, ACSL6, KANSL3,
TSPAN10, NPLOC4, RUNDC3A, BCAS3, PAQR4, UNC13A, HEATR5A, INTS12, GSTCD, TRIM67, PLEKHM3, SYP, NSFL1C, PTPRS, MRPL44, NDUFAF5, ESF1, TRIP4, H4C3, RBM28, EVI5, POLR2J3, FRA10AC1, CDK5RAP1, NDUFA12,
NME1-NME2, NME1, NDUFAF1, WASHC2C, SCG3, MTF2, LRRC59, ARL6IP1, CTXN2, CPNE4, USP17L5, USP17L30, USP17L29, USP17L28, USP17L27, USP17L26, USP17L25, USP17L24, STX18, EIF4A3, FAAH, AATF, NDUFS3, KBTBD4, IPO4,
HMGA1, HBQ1, VPS25, H2BC18, DDX1, AP3S2, MARCHF11, RFC1, LEMD3, NRL, MEIS1, ZNFX1, ATP6V1B2, MED23, IKZF3, FMNL3, ACTL6B, NOL7, NOC3L, KATNA1, TBC1D19, CCNL1, KIF16B, HEMK2, EPM2A,
XKR4, TEFM, PRKAR1A, COMMD1, LOC110384692, C4B_2, C4B, C4A, TM9SF1, LRRC37A3, USP14, GCFC2, RHOB, GTF2H2, EXOC2, MFF, NXF1, PIGF, CRIPT, SMG8, APPBP2, SULT1A4, SULT1A3, CCAR2, PCK2,
SRSF2, MFSD11, POLG2, DRD2, SRSF7, SLC24A1, INTS14, ANKRD36C, ANKRD36, RBM45, NDUFS7, SLC25A21, ODC1, H3C13, NET1, TACO1, ABCC6, TOB1, SSBP1, GOLGA7B, DTD2, CCT4, FUS, EBAG9, TMEM106B,
PRMT5, NUF2, TIGD1, EIF4E2, SMARCD2, CCDC88A, BTG1, PGRMC2, RAD54L2, CWC25, ACSL3, USPL1, HMGB1, HDAC4, FAM237A, RPTOR, SNRPB2, CENPA, NFAT5, H4C15, H4C14, PEX3, DUS1L, ADAT2, POLR3E,
EXOSC6, USP32, DPP10, ZBTB4, POLR2A, SCFD1, MRPS18C, MRPL39, HELQ, MRPL21, IGHMBP2, CDC16, TMEM242, LAMP1, RABGGTA, SLC25A13, SF3A3, SEC14L1, CALM2, TOP3B, R3HCC1, AARS2, ANAPC11, ALYREF, RNASEH1,
TSEN54, CASKIN2, DNMT3A, CRB1, CPPED1, SPOP, WDR36, EIF2D, BSN, ABT1, SRP54, PMS2, CRLS1, AIMP2, MTHFD1, CITED2, ABCA3, RBM18, NOL10, NEURL2, MRRF, CTSA, TUBD1, RPS6KB1, HTR1A,
DMAP1, CASP7, ANKRD34C, UFL1, CTNNB1, TMEM101, RBM12, PARL, FBLL1, CPNE1, SMPD3, PMVK, NUP62, IL4I1, ATF5, ZNF473, VRK3, TK1, KCNB1, TRMT61B, MRPS35, C19orf53, IDH3B, DCP1A, GINS1,
H4C11, GTF2H2C_2, GINS3, HAPSTR1, TSEN15, MRPL58, ATIC, NMS, PTP4A2, NPRL2, DHRS2, CYB561D2, UQCC6, PRLHR, C12orf57, AIP, USP42, HECTD1, NDUFC2-KCTD14, NDUFC2, EBPL, SYN1, NSUN5, RPS7, CPSF1,
FANCL, FAM163B, RTTN, SPRING1, RNFT2, TSLIG3B, FAM133B, UBE2Q1, PDHB, LDHA, FAM227B, DTWD1, RPL5, GORASP2, SRP19, LGR6, H1-2, DPY19L4, GPR137, GCLC, PREPL, CAMKMT, UGT2B10, TOB2, RPS12,
HERC3, EXD2, ZNF292, SUMO1, SNX16, MOB4, MYLIP, GARS1, ZC3H6, PTDSS1, PRDX1, MTERF3, EFCAB13, AKR1C1, TINF2, NSA2, METTL9, GFM2, TRIM52, PRRC2B, MRM3, GLOD4, CKMT1A, WASHC2A, SNRPB,
MNAT1, ERICH6, EDC4, SYNDIG1L, RABGGTB, CMTR2, SURF6, COPS7B, TM9SF4, TBC1D13, SPTSSA, CCNC, RPL37A, PSMD12, FITM2, MMAA, EIF3CL, EIF3C, RRP15, LDAH, ATXN2L, NBPF1, RPS6, NUP54, MRPL45,
PFDN4, PCNA, IMPDH2, SEH1L, POLR3D, TRDMT1, ZNF709, PSMD3, LTV1, CERS6, RAD50, SREK1IP1, GTF3C5, ENO1, CWC27, TVP23B, RALGAPA1, PSMD7, MRPL53, MBTPS2, H2BC5, WTAP, SOD2, RPL28, MYH7B,
GSS, CALM1, PAQR7, DNER, SRSF6, RMND5A, PPP6R3, POR, SNRPD1, PODXL2, PHF3, CNTNAP5, TRIM44, FANCD2, ANO10, ABHD5, RIF1, PSMF1, NGDN, GTF2H2C, NUP107, LHX3, XRN2, TMX3, RUSF1,
CCDC102B, CKMT1B, TRAPPC9, NPM1, H2BC4, H2AC6, SLC25A10, RRP1B, PNN, PET117, KAT14, HSF2BP, TOMM5, DRAP1, COX16, C11orf68, TATDN3, NSL1, MARCHF7, INTS6, VTA1, NMBR, APOA2, PUM2, AAR2,
ZNF84, PCSK1, PBLD, HNRNPH3, COG7, MAT2A, KRR1, GOT2, ZNF843, SELENOP, SEC23A, RHOT2, GSTA4, SCG2, RAB5IF, MC1R, HSP90AB1, DIABLO, POLDIP3, CBFA2T2, THUMPD3, CPQ, ZNF579, RPL31, H3C3,
ESYT3, COPS8, CCR7, UQCC1, NUFIP2, AURKAIP1, SNF8, RSRP1, PPARD, DHDDS, CCDC43, ANKAR, FAM177A1, SUPT7L, SLC4A1AP, GTF2B, SCAND1, RBBP5, POLR2C, ERCC6L2, DHRS4, SYNJ1, HMGCR, XPO5, SLC35F5,
POLH, MITD1, ZCCHC7, VMP1, SPDYE14, SPDYE10, PTRH2, TTI2, ZNG1B, ZC3H7A, TUBGCP3, TMEM186, RANBP2, PMM2, PALB2, PAFAH2, H4C8, DCTN5, ZNF354B, TTPAL, POLG, ABCB6, STK25, SF3B6, FAM228B,
DRG2, CSKMT, C11orf98, PIGL, LRP6, GID8, G6PC3, DIDO1, USP40, TRIM74, SOS1, SNAP47, LUC7L2, JMJD4, PSMD6, CCDC86, TASOR, NHLRC1, MLLT1, DGAT1, SUGT1, RPL10A, LTBR, SCAF11, NCOA5,
GPRC5B, FAN1, EIF2S2, RBM17, NOL11, GTF2H3, EIF2B1, CNPY3, CLK1, SLC9B1, OPA1, NSG2, ZNG1E, ZNF165, UBE2D3, SLC30A5, CISD2, ANP32E, SRSF3, PAXBP1, ZNF461, TUBB4B, NAGK, CIAO3, C10orf88,
ZNF460, SULT1A1, ITPR1, TOR1AIP1, FTL, DCAF10, CCDC88C, ANKRD40, TMA16, SLBP, PSMD9, MLXIP, HPD, ATR, THAP5, FOXJ3, DNAJB9, SLC44A1, NUP160, H4C2, C9orf85, ABHD17B, VSX1, H3-3B, ATAD2B,
PARG, UTP11, TMEM268, SC5D, SAR1B, POLE4, NUBP1, EFTUD2, IFT38, DNAAF19, ACTR3, RBL1, COIL, GRIN1, EMC8, COX4I1, TMEM216, TMEM208, FBXL9P, KLHL20, DDX19A, PRKDC, MECOM, MCM4, EIF3B,
SLC6A5, PSME3, PLOD1, INTS5, ZMYND8, TMEM230, RETSAT, RBSN, YIPF2, VARS2, TIMM29, RPS15A, PPIH, FANCA, ELF3, ATP5MF-PTCD1, ATP5MF, AP3S1, ADPGK, ZNF23, CDCA7, BUD13, ARL14EP, RUVBL1, MTLN,
MRPL40, KPNB1, ITGB3BP, HIRA, EFCAB7, EEFSEC, ZNF706, SLC25A51, NFKBIZ, NABP1, YARS1, S100PBP, RWDD1, RDH14, PRRG2, NOSIP, LUC7L, H2BC17, H2AC17, DNAH14, BNIP1, YIF1A, THUMPD2, RBM34, NCOA7,
CSTF1, AURKA, AP5S1, TEX14, RAD51C, NOB1, GEMIN7, SF3A2, PLEKHJ1, OTOA, NOP9, DHRS1, COMMD4, ZNF425, ZNF398, PSMB5, NOL8, MTHFSD, DOHH, CENPP, WDR24, TTI1, TRPM3, SMG1, SAYSD1,
RPRD1B, GMCL1, RIOK2, PPM1D, MRPS23, HAAO, FN1, TNFRSF10D, SLC25A3, CRBN, NR1H3, LATS1, ARL5A, AMZ2, AGK, ACP2, MRPL3, COMMD2, ZCCHC4, TTC4, PRPSAP1, MRPL17, DHX8, PCNP, MFAP1,
GLS2, CCDC150, RTN2, NFATC4, NDUFA10, MRPL27, EME1, ATP5F1E, ZFR, YJU2, NCK1, WFDC3, TMEM198, THNSL1, TCFL5, MRPS7, INO80C, IFTAP, GGA3, DNTTIP1, COPS7A, CHPF, BAIAP2, ZSCAN30, TTC21B,
TCAF2, TAB1, SIRT1, NFU1, NEU1, MPHOSPH10, MCEE, LOC112694756, LEMD2, LCLAT1, JUNB, FOXQ1, FBXO4, ANGEL1, ZNF878, TRIM46, NSRP1, MCU, KRTCAP2, IER5, GOSR1, CCDC144A, C2orf69, PTGES3, GADD45A,
CLCN7, ASF1A, ABHD12, RSPH3, KCTD5, BIRC6, AKAP10, KIAA1958, HSDL2-AS1, TBC1D15, NDUFB3, MTIF2, MTHFD1L, MEAF6, ICAM1, HYCC2, EIF5B, INSR, EIF2B3, DDX46, SNX5, SEC61G, RPL37, MGME1, HSPH1,
HNRNPC, RLF, LNPEP, EZH1, DEF6, CTH, CCDC138, CEP15, AHCY, SMIM8, SDCBP, NOXA1, NOP58, KNL1, EIF1AD, DNPH1, BANF1, TUBGCP6, LRPPRC, HEXB, CHCHD5, TOX4, RAB2B, AHCTF1, PBRM1,
MRPL16, GNL3, CLTC, ZER1, YPEL1, UGDH, COMMD6, ZC3H10, TMEM41A, TAF5, SPTBN4, RPL24, REX1BD, NEU4, HM13, CSRNP2, CRNKL1, CFAP61, CEP120, BMS1, AMER3, TUBE1, SUGCT, SCAMP3, PDIA5,
MPLKIP, MAPK8IP1, HDDC2, FAM229B, ARHGEF12, TRIAP1, THADA, PTCD3, POLR1A, INO80B, VPS33A, UBE2S, SLTM, SECISBP2L, R3HDM2, MAZ, CNTRL, CCN2, C5, USP4, SLC35A3, SEC22B, PIGBOS1, PIGB, DCAF8,
XRCC5, WBP2, TOMM34, TANK, NUP153, MED4, MDP1, WDR35, SF3B5, NFATC3, NAE1, HNF4G, HIBCH, GSX1, ATF2, SLC1A5, PYURF, PIGY, KDM8, TAF12, SLC17A6, SFPQ, SDAD1, RAF1, NCBP3,
H4C5, SACK1D, COG6, ZNF3, THUMPD1, NUDT1, MRM2, MIA2, FEM1C, CHD4, ZSWIM7, ZSCAN9, TTC19, THOC3, MYC, LRRC58, CEP68, C17orf75, AFF1, SLC38A1, PA2G4, NOM1, MRPS34, EME2, CD320,
ZNF609, ZNF391, TMEM68, TGS1, PHF20, OSGEPL1, MEMO1, GOSR2, GLS, CTSH, CHEK1, CDC27, ABCB10, USP30, NECAP2, LONP2, GNAI2, E2F3, CCDC50, CFAP418, BBS5, ACTR8, ABCC11, ZNF337, VPS45
